Organism: Danio rerio
Source: Gene Ontology annotations
Aspect: biological process
Evidence codes: IMP mutant phenotype

Genes annotated directly (1):
- dync1li2 (dynein, cytoplasmic 1, light intermediate chain 2): acts upstream of or within, IMP PMID:28003657

Further genes annotated to more specific terms (1):
kat2b

GO term: regulation of metaphase plate congression
Any process that modulates the rate, frequency, or extent of metaphase plate congression, the alignment of chromosomes at the metaphase plate, a plane halfway between the poles of the spindle.
Identifier: GO:0090235
Synonyms: regulation of chromosome congression
Parent terms: is a regulation of localization
Regulates: regulates metaphase chromosome alignment
Child terms with annotated genes: regulation of attachment of mitotic spindle microtubules to kinetochore (1)
